positive regulation of telomere capping
Danio rerio, Gene Ontology annotations

Any process that activates or increases the frequency, rate or extent of telomere capping.

Identifier: GO:1904355
Synonyms: positive regulation of telomere end protection; up regulation of telomere capping; up regulation of telomere end protection; up-regulation of telomere capping; up-regulation of telomere end protection; upregulation of telomere capping
Parent terms: is a positive regulation of telomere maintenance; is a regulation of telomere capping
Regulates: positively regulates telomere capping
Aspect: biological process
Evidence codes: IBA biological aspect of ancestor

Genes annotated directly (1):
- tnksb (tankyrase, TRF1-interacting ankyrin-related ADP-ribose polymerase b): involved in, IBA
